GO Biological Process GeneRIF Predicted zscore
Organism: Drosophila melanogaster
Source: FlyEnrichr
Each entry lists genes predicted for the term from their co-expression with genes already linked to it.

## negative regulation of growth (GO:0045926)
Genes: kuz, Src42A, Wnt5, Ino80

## negative regulation of intracellular protein transport (GO:0090317)
Genes: Brf, Prp40

## negative regulation of macroautophagy (GO:0016242)
Genes: Tak1, Hip14, drosha, gig, Polr2A, Kat60, Mer

## negative regulation of meiotic nuclear division (GO:0045835)
Genes: Uba2, Cap-D2, BubR1

## negative regulation of mitotic cell cycle (GO:0045930)
Genes: Sse, CycD, Ran, CoRest, Art1, Caf1-55

## negative regulation of programmed cell death (GO:0043069)
Genes: Prp40, nito, CoRest, ADD1, Chro

## negative regulation of protein processing (GO:0010955)
Genes: nito, Ino80

## negative regulation of protein ubiquitination (GO:0031397)
Genes: BubR1

## negative regulation of smoothened signaling pathway (GO:0045879)
Genes: Lam, BubR1, Cap-D2, wls, HDAC1, arm, Chro

## negative regulation of transcription by RNA polymerase II (GO:0000122)
Genes: pav, Klp61F, BubR1

## negative regulation of transcription elongation from RNA polymerase II promoter (GO:0034244)
Genes: YL-1, Su(var)205, Bub3, Klp61F, Lam

## neuroblast proliferation (GO:0007405)
Genes: Spc105R, vimar

## neutral amino acid transport (GO:0015804)
Genes: Prp19, Bub3, Prp40, HDAC1, Gen, pnut, Su(var)205, Incenp

## nuclear DNA replication (GO:0033260)
Genes: CoRest, Cap-D2, BubR1

## nuclear division (GO:0000280)
Genes: CoRest, Prp40, Ran, BubR1

## nuclear export (GO:0051168)
Genes: BubR1, emb, Klp61F, pav, Dis3, Sym, Nup154, sti

## nuclear-transcribed mRNA catabolic process, nonsense-mediated decay (GO:0000184)
Genes: tyn, Uba2, Cyfip, Cap-D2, Gcn5

## nucleocytoplasmic transport (GO:0006913)
Genes: PolG1, rig, Nup154, CycD, krimp

## nucleoside phosphate metabolic process (GO:0006753)
Genes: Ada3

## nucleoside transport (GO:0015858)
Genes: Uba2, Caf1-55, polo

## nucleosome positioning (GO:0016584)
Genes: Ran, Bub3, ball, BubR1, Caf1-55, CoRest, polo, Incenp

## nucleotide biosynthetic process (GO:0009165)
Genes: kuz

## nucleotide metabolic process (GO:0009117)
Genes: kuz

## nucleotide phosphorylation (GO:0046939)
Genes: Ada3, Su(var)3-9, hpo, Apc2, IKKepsilon

## nucleotide-excision repair, DNA damage recognition (GO:0000715)
Genes: Rcc1, Ipk2, Nup154

## ovarian follicle cell development (GO:0030707)
Genes: CoRest

## ovarian follicle cell migration (GO:0007297)
Genes: disp, Src42A

## ovarian follicle development (GO:0001541)
Genes: CoRest

## pentose catabolic process (GO:0019323)
Genes: rod, mei-41, Sym

## peptidyl-N-phospho-arginine dephosphorylation (GO:0098628)
Genes: CoRest, ADD1, nito, Prp40, Chro

## peptidyl-histidine dephosphorylation (GO:0035971)
Genes: CoRest, ADD1, nito, Prp40, Chro

## peptidyl-serine dephosphorylation (GO:0070262)
Genes: CoRest, ADD1, nito, Prp40, Chro

## phagosome maturation (GO:0090382)
Genes: Ssu72, Cdk5, Brf

## phosphorylation of RNA polymerase II C-terminal domain (GO:0070816)
Genes: hyx, nito, Prp40, CoRest, Chro, BubR1

## piRNA biosynthetic process (GO:1990511)
Genes: Klp67A, CoRest, BubR1

## piRNA metabolic process (GO:0034587)
Genes: Klp67A, CoRest, BubR1

## platelet activation (GO:0030168)
Genes: FLASH, Prp40, pea, ADD1, Ced-12, cos, Utx

## positive regulation of DNA-binding transcription factor activity (GO:0051091)
Genes: Prp40

## positive regulation of G protein-coupled receptor signaling pathway (GO:0045745)
Genes: Chro, Prp40, pzg

## positive regulation of MAPK cascade (GO:0043410)
Genes: Git, koi, IntS14

